Organism: Mus musculus
Source: miEAA, NPInter mature

microRNAs (2):
- mmu-miR-206-3p
- mmu-miR-1a-3p

microRNA set: Gm10037
